Relations of Homo sapiens GAR1 in curated interaction databases, through Pathway Commons

GAR1 interacts with ABT1 (BioGRID) [PMID 33961781]; ACP3 (BioGRID) [PMID 33961781]; ALB (IntAct/BioGRID) [PMID 26496610]; ANGEL2 (BioGRID) [PMID 24981860]; ANO7 (BioGRID) [PMID 32176628]; ARHGAP11B (BioGRID) [PMID 32203420]; ARHGAP22 (BioGRID) [PMID 32203420]; ARHGAP36 (IntAct/BioGRID) [PMID 32203420]; ARHGEF16 (BioGRID) [PMID 32203420]; ASTE1 (IntAct/BioGRID) [PMID 26496610]; BIRC3 (BioGRID) [PMID 30948266]; BLK (IntAct/BioGRID) [PMID 31980649]; BMI1 (IntAct) [PMID 34316702]; BRCA1 (BioGRID) [PMID 25184681]; BTF3 (BioGRID) [PMID 33644029]; C17orf49 (BioGRID) [PMID 26496610]; CAND1 (IntAct/BioGRID) [PMID 21145461]; CBX6 (BioGRID) [PMID 33961781]; CCNF (BioGRID) [PMID 33729478, 36114006]; CDKL2 (IntAct/BioGRID) [PMID 32707033]; CEP89 (IntAct/BioGRID) [PMID 26496610]; CHMP4C (BioGRID) [PMID 31586073]; CHN2 (BioGRID) [PMID 32203420]; CIC (BioGRID) [PMID 29844126]; CIT (BioGRID) [PMID 31586073].
GAR1 interacts with CLNS1A (IntAct/BioGRID) [PMID 26186194, 26496610, 28514442, 33961781, 35271311]; COPRS (IntAct/BioGRID) [PMID 26186194, 26496610, 28514442, 33961781]; CSPP1 (BioGRID) [PMID 33961781]; CTBP1 (IntAct) [PMID 31041561]; CTR9 (IntAct/BioGRID) [PMID 26496610]; CUL4B (BioGRID) [PMID 28225217]; CUL7 (BioGRID) [PMID 31343991]; DAXX (BioGRID) [PMID 25416818]; DDRGK1 (BioGRID) [PMID 32807901]; DDX18 (BioGRID) [PMID 26344197]; DDX20 (BioGRID) [PMID 11509230]; DDX51 (IntAct/BioGRID) [PMID 26496610]; DKC1 (IntAct/BioGRID) [PMID 19179534, 22939629, 24981860, 26186194, 26344197, 26496610 and 4 more]; DLST (IntAct/BioGRID) [PMID 29128334]; DOCK3 (BioGRID) [PMID 32203420]; DOCK4 (BioGRID) [PMID 32203420]; DSCR9 (IntAct) [PMID 35914814]; EFTUD2 (BioGRID) [PMID 28515276]; ESF1 (IntAct/BioGRID) [PMID 26496610]; ESR2 (BioGRID) [PMID 29509190]; EXOSC4 (IntAct/BioGRID) [PMID 26496610]; FAAP20 (IntAct/BioGRID) [PMID 26496610]; FANCD2 (BioGRID) [PMID 31180492]; FARP1 (IntAct/BioGRID) [PMID 26496610, 33961781]; FARP2 (BioGRID) [PMID 33961781].
GAR1 interacts with FBL (IntAct/BioGRID/HPRD) [PMID 11509230, 29568061, 34079125]; FBXW7 (BioGRID) [PMID 33658012]; FGD1 (BioGRID) [PMID 32203420]; FGF11 (BioGRID) [PMID 28027390]; FN1 (IntAct/BioGRID) [PMID 19738201]; FOXA1 (BioGRID) [PMID 27926873, 30572598]; FZR1 (BioGRID) [PMID 33306668]; GABARAP (IntAct) [PMID 20562859]; GEMIN2 (BioGRID) [PMID 11509230]; GEMIN4 (BioGRID) [PMID 11509230]; GEMIN5 (IntAct/BioGRID) [PMID 26186194, 26496610, 28514442, 33961781]; GPATCH4 (IntAct/BioGRID) [PMID 28514442]; GSTA1 (IntAct/BioGRID) [PMID 28514442, 33961781]; H1-4 (IntAct/BioGRID) [PMID 28514442, 33961781]; H2AC11 (BioGRID) [PMID 33961781]; H2AC13 (BioGRID) [PMID 33961781]; H2AC15 (BioGRID) [PMID 33961781]; H2AC16 (BioGRID) [PMID 33961781]; H2AC17 (BioGRID) [PMID 33961781]; H4C1 (BioGRID) [PMID 30804502]; H4C11 (BioGRID) [PMID 30804502]; H4C12 (BioGRID) [PMID 30804502]; H4C13 (BioGRID) [PMID 30804502]; H4C14 (BioGRID) [PMID 30804502]; H4C15 (BioGRID) [PMID 30804502].
GAR1 interacts with H4C16 (BioGRID) [PMID 30804502]; H4C2 (BioGRID) [PMID 30804502]; H4C3 (BioGRID) [PMID 30804502]; H4C4 (BioGRID) [PMID 30804502]; H4C5 (BioGRID) [PMID 30804502]; H4C6 (BioGRID) [PMID 30804502]; H4C8 (BioGRID) [PMID 30804502]; H4C9 (BioGRID) [PMID 30804502]; HDLBP (BioGRID) [PMID 36244648]; HERC2 (BioGRID) [PMID 29511261]; HMBOX1 (IntAct) [PMID 23685356]; HNF4A (BIND) [PMID 14988562]; HSPG2 (IntAct/BioGRID) [PMID 26496610]; IL17B (BioGRID) [PMID 33961781]; ISCA2 (BioGRID) [PMID 33961781]; KEAP1 (IntAct/BioGRID) [PMID 26496610]; KIF14 (BioGRID) [PMID 31586073]; KIF16B (IntAct/BioGRID) [PMID 26496610]; KIF20A (BioGRID) [PMID 31586073]; KLF8 (IntAct/BioGRID) [PMID 35140242]; KLHL20 (BioGRID) [PMID 33961781]; KRR1 (BioGRID) [PMID 33961781]; LARP7 (BioGRID) [PMID 26725010, 29845934]; LMNA (BioGRID) [PMID 25948554]; LRRC1 (IntAct/BioGRID) [PMID 26496610].
GAR1 interacts with LYAR (BioGRID) [PMID 33961781]; LYST (IntAct/BioGRID) [PMID 26496610]; MAK16 (IntAct/BioGRID) [PMID 28514442]; MAP4K4 (BioGRID) [PMID 32640226]; MAPT (IntAct/BioGRID) [PMID 26496610, 35063084]; MNDA (IntAct/BioGRID) [PMID 25665578]; MRPL17 (BioGRID) [PMID 24981860]; MRPL21 (BioGRID) [PMID 24981860]; MRPL50 (IntAct/BioGRID) [PMID 26496610]; MRPS25 (BioGRID) [PMID 33961781]; MRPS27 (BioGRID) [PMID 33961781]; MYC (BioGRID) [PMID 35013218, 36424410]; MYCN (BioGRID) [PMID 35013218]; NEIL1 (BioGRID) [PMID 33961781]; NFX1 (BioGRID) [PMID 31059266]; NHP2 (IntAct/BioGRID) [PMID 22939629, 24981860, 26344197, 26496610, 33883742]; NLN (IntAct/BioGRID) [PMID 26496610]; NLRP7 (BioGRID) [PMID 33838681]; NOP10 (IntAct/BioGRID) [PMID 26186194, 26496610, 28514442, 33883742, 33961781, 35271311]; NPAT (IntAct/BioGRID) [PMID 26496610]; NR2C2 (BioGRID) [PMID 30463901]; NR3C1 (BioGRID) [PMID 31182584]; NSD1 (IntAct/BioGRID) [PMID 26496610]; NUPR1 (BioGRID) [PMID 32780723]; OBSL1 (BioGRID) [PMID 24711643].
GAR1 interacts with OTUD4 (IntAct/BioGRID) [PMID 26496610]; PCBP2 (BioGRID) [PMID 34133714]; PLEKHA4 (BioGRID) [PMID 31091453]; PLEKHG4 (BioGRID) [PMID 32203420]; POLD1 (IntAct/BioGRID) [PMID 26496610]; POLR1C (BioGRID) [PMID 26344197]; PPP2R5B (BioGRID) [PMID 33961781]; PPP4C (IntAct/BioGRID) [PMID 26496610]; PRC1 (BioGRID) [PMID 31586073]; PRDM5 (IntAct/BioGRID) [PMID 28514442]; PREX1 (BioGRID) [PMID 32203420]; PRKD1 (IntAct/BioGRID) [PMID 31980649]; PRKRA (BioGRID) [PMID 33961781]; PRMT1 (BioGRID) [PMID 26344197, 33961781]; PRMT5 (IntAct/BioGRID) [PMID 26186194, 26496610, 28514442, 33961781]; PRMT8 (BioGRID) [PMID 24981860]; PTCH1 (BioGRID) [PMID 26885983]; PTPN2 (BioGRID) [PMID 27432908]; PUS7 (BioGRID) [PMID 26344197]; PYHIN1 (BioGRID) [PMID 28077445]; RAF1 (IntAct/BioGRID) [PMID 36244648, 37045861]; RAP1B (IntAct/BioGRID) [PMID 26496610]; RASGRF2 (BioGRID) [PMID 32203420]; RBM4B (BioGRID) [PMID 33961781]; RECQL4 (BioGRID) [PMID 29229926].
GAR1 interacts with RHOF (IntAct/BioGRID) [PMID 26496610]; RIOK1 (IntAct/BioGRID) [PMID 26186194, 26496610, 28514442, 33961781]; RNF2 (BioGRID) [PMID 24457600]; RPL11 (BioGRID) [PMID 33961781]; RPL13 (BioGRID) [PMID 33961781]; RPL19 (BioGRID) [PMID 33961781]; RPL27 (IntAct/BioGRID) [PMID 26496610]; RPL3 (BioGRID) [PMID 33961781]; RPL35 (BioGRID) [PMID 33961781]; RPL36AL (BioGRID) [PMID 33961781]; RPL37A (IntAct/BioGRID) [PMID 28514442]; RPL4 (BioGRID) [PMID 33961781]; RPL7A (BioGRID) [PMID 33961781]; RPS10 (BioGRID) [PMID 33961781]; RPS19 (BioGRID) [PMID 33961781]; RPS4X (BioGRID) [PMID 22939629]; RPSA (BioGRID) [PMID 33961781]; RPSA2 (BioGRID) [PMID 33961781]; RRP36 (BioGRID) [PMID 35271311]; SAP30 (IntAct/BioGRID) [PMID 26496610]; SHQ1 (IntAct/BioGRID) [PMID 26186194, 28514442, 33961781]; SMN1 (IntAct/BioGRID/HPRD) [PMID 11509230, 12244096]; SMN2 (IntAct/BioGRID/HPRD) [PMID 11509230, 12244096]; SMURF1 (BIND) [PMID 15761153]; SMURF2 (BIND) [PMID 15761153].
GAR1 interacts with SNAI1 (BioGRID) [PMID 29331416]; SNRNP70 (IntAct/BioGRID) [PMID 28514442, 29802200]; SNRPD2 (BioGRID) [PMID 33961781]; SOD1 (IntAct) [PMID 26496610]; SRP14 (BioGRID) [PMID 26344197]; SRPK1 (IntAct/BioGRID) [PMID 32707033]; SRPK2 (IntAct/BioGRID) [PMID 32707033]; SRPK3 (IntAct/BioGRID) [PMID 23602568]; SRSF6 (BioGRID) [PMID 33961781]; ST6GALNAC6 (BioGRID) [PMID 32140098]; STX3 (IntAct/BioGRID) [PMID 26496610]; SYNCRIP (IntAct/BioGRID) [PMID 28514442]; TAF1 (IntAct/BioGRID) [PMID 26496610]; TERC (BioGRID) [PMID 18082603]; TERT (IntAct) [PMID 33883742]; TFB2M (IntAct/BioGRID) [PMID 26496610]; TNPO1 (BioGRID) [PMID 26344197]; TOMM70 (IntAct) [PMID 36217030]; TRA2A (IntAct/BioGRID) [PMID 26186194, 28514442]; TRIM11 (BioGRID) [PMID 34767673]; TSNAX (IntAct/BioGRID) [PMID 26496610]; TSR1 (BioGRID) [PMID 26344197]; TTLL5 (IntAct/BioGRID) [PMID 26496610]; UBE2O (BioGRID) [PMID 36273042]; UBR5 (BioGRID) [PMID 31365120, 33777788].
GAR1 interacts with UBXN1 (BioGRID) [PMID 26389662]; UFL1 (BioGRID) [PMID 32807901]; USP10 (IntAct/BioGRID) [PMID 19615732]; USP36 (BioGRID) [PMID 33852194]; USP39 (IntAct/BioGRID) [PMID 19615732]; USP48 (BioGRID) [PMID 36607699]; WDCP (IntAct/BioGRID) [PMID 26496610]; WDR46 (BioGRID) [PMID 28514442]; WDR77 (IntAct/BioGRID) [PMID 26496610, 28977470, 33961781]; WRAP53 (IntAct/BioGRID) [PMID 26186194, 26496610, 28514442, 33883742, 33961781]; WWP2 (BioGRID) [PMID 31048545]; ZBTB2 (BioGRID) [PMID 33301849]; ZC3H10 (BioGRID) [PMID 33961781]; ZC3H18 (BioGRID) [PMID 29298432]; ZC3H3 (BioGRID) [PMID 33961781]; ZCRB1 (IntAct/BioGRID) [PMID 28514442]; ZMYM1 (IntAct/BioGRID) [PMID 26496610]; ZNF346 (BioGRID) [PMID 33961781]; ZNF71 (BioGRID) [PMID 33961781]; ZRANB1 (BioGRID) [PMID 35944360].
GAR1 is in a complex with DKC1 (IntAct/CORUM) [PMID 14681455, 18082603, 19179534, 20351177, 26400640, 26581521 and 4 more]; NHP2 (IntAct/CORUM) [PMID 14681455, 18082603, 19179534, 20351177, 26400640, 26581521 and 4 more]; NOP10 (IntAct/CORUM) [PMID 14681455, 18082603, 19179534, 20351177, 26400640, 26581521 and 4 more]; SMG6 (CORUM) [PMID 19179534]; TERT (IntAct/CORUM) [PMID 14681455, 18082603, 19179534, 20351177, 26400640, 26581521 and 4 more]; WRAP53 (IntAct/CORUM) [PMID 14681455, 18082603, 19179534, 20351177, 26400640, 26581521 and 4 more].